Organism: Homo sapiens
Source: ChIP-Atlas target genes
Method: ChIP-seq peaks within 1 kb of the transcription start site, averaged over public experiments; at most 1,000 genes are listed

Genes ranked by mean peak score (1000):
RBM42, CWC25, TBL3, TRIAP1, SSNA1, ANAPC2, TRMT61B, TRMT44, ACOX3, RLF, MRPL55, TMEM208, FBXL9P, GPAM, RPS6KB2, NUP153, NOC4L, DDX51, MRM3, GLOD4, TFPT, PRPF31, PINX1, GTF2H3, EIF2B1,
CCDC86, AASDH, POLR3F, DZANK1, FAM149B1, ECD, OXNAD1, DPH3, TSN, NUP214, SSU72, ADPGK, SPTLC1, MRPL4, PPIL4, MIA3, ADAR, CWF19L1, PFAS, PWP1, NDC80, METTL4, MAPKAPK5, DNAJB12, C1D,
CHMP1B, FANCD2, SUPV3L1, LANCL2, THUMPD1, MAGOHB, CMTR1, ORMDL3, FASTKD4, RMDN3, ZNF721, PIGG, NFX1, CHLSN, ATRIP, RPL6, PTPN11, MRPL2, KLC4, CCDC59, CCNA2, MED9, POMZP3, KPTN, CENPW,
RAD18, SRRD, HPS4, SLC35E1, PPP2R3B, SPHK2, RPL18, EFTUD2, DNAAF19, MAGOH, PELP1, AP2B1, PRKRIP1, UQCC4, RRM1, IPO11, WDR74, GTPBP10, MTHFSD, CFAP410, RNF139, NPHP1, OAZ3, MRPL9, DUS2,
DDX28, TSLIG2, SRSF11, LRRC40, HAUS5, NOP9, DHRS1, TRUB1, PABIR1, ATXN1L, EXOSC9, COPS8, ZNF26, RANBP6, DYNLT2, ERMARD, PROSER1, NHLRC3, BCL2L2-PABPN1, BCL2L2, RPS8, FBXW7, CCDC124, ZFAND2A, IDH3B,
RNF166, CTU2, CTDP1, PUM3, DNAJC30, BUD23, ZFPL1, PHF7, CDCA5, BAP1, WDR4, BOD1, FDXR, ZNF614, RPLP2, VPS37A, CNOT7, ZC3H3, NAF1, RRP1, POLR1F, RNPS1, TUBGCP6, NOLC1, SF3B5,
CDK11A, UBR4, PIGU, NCBP2AS2, NCBP2, CLPTM1L, BDP1, GHITM, VCPKMT, TRMT5, SNRPC, SLC38A6, PEF1, COMMD1, CCT4, THAP4, ATG4B, MTRNR2L8, DHDDS, WFDC3, DNTTIP1, AOPEP, WDR53, TTLL5, FBXO45,
ERG28, SKIC8, RANBP2, CDK11B, SETD3, CCNK, AP1G1, QTRT2, CCDC191, PLAA, IFT74, NUP155, ZNRD2, DRC8, MAP3K7, UBQLN1, NOL10, NAT10, SLC35F5, MFN2, PSMB2, MED20, BYSL, ABCF2, PURB,
WASHC5, NSMCE2, CYP46A1, CACTIN, NDUFV1, CHMP4B, PGBD4, EMC7, THOC1, PPWD1, CENPK, SLC25A16, TBC1D22A, SECISBP2, NELFA, PSME3, BRMS1, ACAD9, RPL9, LIAS, SKIC2, SDE2, NELFE, AP5S1, MTRNR2L2,
ZNF805, DDX49, COPE, USP14, BET1, WDHD1, SOCS4, POLR2K, RPUSD2, ATP9B, RABL3, GTF2E1, WDR75, SRPRA, SPRYD4, RPIA, RPL8, RNF141, ANAPC10, ABCE1, STX18, MECR, MIB2, TBCK, AIMP1,
BLTP1, TAF11, TMEM203, NDOR1, EIF2S2, KIF15, KIAA1143, MED6, CDADC1, OGDH, SNAPC5, SMPD4, MZT2B, RPL23, APTX, ANKRD17, DHX40, TMEM237, XAB2, NUP133, SLC35A4, APBB3, UBE4A, TPR, ODR4,
PRMT3, ARHGEF7, GAN, COQ7, SPACA9, AK8, WHR1, DXO, HDAC6, PEX10, TMEM147, SLC71A3P, NUFIP1, GPALPP1, UBAP2, SERP1, EIF2A, CFAP263, TMEM183A, SLC35B1, ING4, USP8, RNASEH1, ZNF576, IRGQ,
FAU, NRAS, NUP42, ATAD3B, ZNG1E, ZNG1C, NDUFB6, MORF4L1, SLC9B1, SCFD2, CNOT1, RFC1, ZGRF1, LARP7, BLOC1S5, VPS4B, SLC25A53, PAK1IP1, C6orf52, ZC3H13, GPKOW, CAAP1, ZNF133, LDAH, SLC71A2,
NDUFA10, MDN1, ABT1, MRPS17, TTI1, RPRD1B, ZNF263, USP20, C9orf78, FAM156B, FAM156A, C8orf33, DCAF1, ZNG1F, LRRC57, HAUS2, ZC3H18, TBCCD1, DNAJB11, STEEP1, TUFM, SH2B1, ZNF79, GTF3C2, PISD,
MED27, KLHDC4, RGPD2, RGPD1, UTP15, MZT2A, ANKRA2, PPIG, DDX19A, XPNPEP3, ST13, ZNG1B, RTF2, ATG16L1, COX18, ATAD3A, PPP4R3A, NGDN, KDM5A, CCDC77, MMUT, CENPQ, RFT1, ZNF268, RPS2,
SENP5, EMC4, TOMM6, ATG5, RNH1, IQCC, ZNF830, CCT6B, SAP30BP, RECQL5, CHMP4A, FBXW9, GTF3C4, DDX31, ATG7, PPAN-P2RY11, PPAN, XRN1, POLA1, LOC102724594, U2AF1, MUL1, HBS1L, N4BP1, ZCRB1,
PPHLN1, RRP1B, HSF2BP, GNAS, ICE1, NIPA2, DARS2, CENPL, GUF1, GUK1, PHF5A, IFT172, ACO2, LONP1, CATSPERD, ZNF2, DUS4L-BCAP29, DUS4L, COG5, TTC1, KLHL7, EDF1, NBR1, ZNF304, FAF1,
ALS2, SMU1, OSBPL8, CENPBD1P, DNTTIP2, SELENOK, UCHL5, RO60, FDXACB1, CFAP68, BRCA1, FAHD2A, PKN2, UQCC6, ANKS1A, GPHRA, GAR1, METTL1, EEF1AKMT3, RPN1, SCAF11, FBXL18, ERLIN2, TBP, PSMB1,
TMEM9B, TMEM230, RPL24, ZNF653, ERCC5, FBXW2, ZFYVE28, TPT1, CFAP99, KLHL12, OTUD6B, NHP2, CLN5, GPSM3, METTL13, ELP5, CTDNEP1, ZDHHC3, EXOSC7, LAMTOR5, TRMT10C, PRC1, METTL14, FCF1, AREL1,
RTRAF, RBM18, MRRF, NRDC, NXF1, USP42, ZNF181, SEC13, ZNF460, PSKH1, RBM22, ELOC, MTRNR2L10, STK16, GLB1L, ZNG1A, TAF9, RAD17, AK6, TIMM13, NCAPH2, LMF2, CACYBP, TPP2, RBM15B,
CCDC174, TFIP11, PRPF6, SENP2, TRAK2, STRADB, TMEM128, SPTY2D1, KMT2A, SIKE1, ZNF180, USP16, POLR1H, MAP3K13, RCE1, MCF2L2, CLPB, RNMT, MIMS1, VAMP3, NPM3, TRAP1, SIVA1, COX7A2L, PRR3,
GNL1, CCNT1, RPL31, ZCCHC9, GZF1, SGTA, ZNF367, CBLL1, ZNF778, ENDOV, PDCD7, XRCC2, RPS28, NDUFA7, SPSB3, AIRIM, SF3A1, CCDC157, PSTK, GPHRB, UMPS, ZNF23, GCDH, ELP1, CCAR2,
ABITRAM, HPS5, GTF2H1, SNF8, SESN1, EDC3, CEP57L1, CDK5RAP2, MBIP, TRMT2A, RANBP1, NAA40, SLC25A3, CAMLG, ZZEF1, CYB5D2, SSBP1, PHB2, CCDC150, ISCU, RAB8B, TIMM21, GOLGA1, FBXO15, RBM8A,
MTRNR2L9, MCM6, PACRGL, GID4, ATPAF2, RECQL4, LRRC14, RALBP1, ICE2, CAPN10, TXLNG, SLC35A5, LCLAT1, ATG3, UBA52, C11orf65, TIMM44, MALSU1, MKS1, ZNF337, MAP2K1, HINT3, MRPS14, UQCRFS1, WDR18,
TRIM52, MTBP, MRPL13, EXO1, PSMG2, CEP76, RPS3, TMEM71, PHF20L1, YJU2B, ZNF839, GMPPB, NUP54, ZNF266, TSFM, SENP3, TRMT10A, MTTP, LYST, UBE2I, PPP1R12B, ZNF436, EPRS1, MMGT1, THEM4,
LAPTM4A, C1orf74, ARL1, PARP2, LEMD3, NARS1, WDR36, SKP2, LMBRD2, BCL10, MRPL39, CYP4F11, ADPRS, FAM174A, ATP6V0B, CIAO3, PDHA1, FBXL19, CLINT1, ATXN7L3, PNPLA4, ZNF165, TMEM231, FAM135A, YIPF2,
TIMM29, WDR43, HNRNPA3, PFDN1, PEX12, GALK2, TPD52L2, POT1, KLC1, EEA1, SRFBP1, RBBP5, TUT7, KBTBD6, FUNDC2, HEMK1, XPO4, EIF2D, FMC1-LUC7L2, FMC1, FAM76B, CEP57, DDX19B, GEMIN8, SPATA7,
ADAT1, HPS6, LMBR1, SIRT2, SEC61G, NFKBIB, LENG9, FDPS, MTRNR2L6, RRP15, LSM2, ATL2, METTL25B, ISG20L2, PRMT9, ZNF706, NAPA, FEM1A, PET117, KAT14, ROMO1, NFS1, DHX33, BOD1L1, RNF138,
DEPDC1B, SARAF, XRCC1, TMEM181, NSUN6, TIPIN, MRPS11, MRPL46, VMA12, POLDIP2, NUF2, GSTO2, NDUFS7, C5orf15, LOC100287896, LIPT2, ZNHIT2, ANKRD54, KAT5, MED23, ITGB3BP, EFCAB7, DCTN2, TMEM106B, USP36,
SEC16A, C9orf163, ZSCAN22, TMEM175, GAK, IPPK, YTHDF2, CMSS1, TMEM127, CIAO1, TOR1AIP1, TMEM222, TIGD6, NME6, HMGXB3, BAG6, RNF7, WRN, PURG, STK11IP, SLC19A1, BICD2, PITPNB, TMEM242, SLC35B4,
TIMM10B, CCNH, ARFIP2, MARCHF5, CPEB3, BBLN, BCAS2, RTTN, MTX2, TOMM22, DSTYK, SZRD1, GTF3C5, COMMD2, ARF4, FMNL2, UBR2, BRD10, ZDHHC6, VTI1A, ZNF444, NSMCE3, ZNF550, ISY1-RAB43, ISY1,
PRRC2A, ARF6, STX16, POLR2F, C22orf23, FTSJ1, TRAPPC2, OFD1, NDUFS3, KBTBD4, DDX18, PRDM4, TCTN3, MRPL21, IGHMBP2, C19orf48P, ATXN2L, METTL23, JMJD6, SEC31A, E4F1, CTCF, SETD1A, POFUT4, CSTF1,
AURKA, COQ9, CIAPIN1, TIGD5, EEF1D, DALRD3, CYP51A1, NDUFS5, ZNF213, ZNF384, RPS7, CYCS, ZBTB17, TNKS, SPAG9, ZBTB45, BMF, MAP3K10, GCC1, DNAJC25-GNG10, DNAJC25, IARS1, NCOA7, TMX3, SLC25A36,
CCDC102B, NEK1, PNKD, AAMP, PIK3R4, ZSCAN21, B3GALNT2, LRRC8A, KYAT1, COPS7B, MRPL3, DDX23, BRF2, LEMD2, ZCCHC7, SPCS3, SBDS, MTRES1, C17orf75, ZNF668, ZNF646, MANF, GET1-SH3BGR, GET1, UBL3,
UBAC1, ATAD2, TSPAN13, TIA1, POLB, PCGF1, HSPA6, CRBN, VMA21, LCMT1, RAB11B, CHKB, PIGO, COA6, CCNT2, ZFYVE1, OSBP, NDUFB3, HYCC2, RPL5, PRCC, PDIA4, ZBTB40, VIRMA, RBM6,
TRAPPC10, RNF38, MTF2, GRWD1, TYMSOS, TYMS, WDPCP, TRIM39, MDH1, DNAJA3, ADO, RPL13A, RNASEK, KPNA4, GARS1, FUT1, CCAR1, HNRNPL, FAHD2B, CPSF1, ALKBH3, MZF1, METTL3, DIABLO, EPN1,
EIF1, DDX41, TMEM41A, PARPBP, NUP37, TPM3, PTGES3, PNPLA6, MIF4GD, PNKP, ANTKMT, ZNF593, JARID2, EIPR1, C1orf232, SUPT7L, SLC4A1AP, GTF2B, NME1-NME2, NME1, FZD1, ST7L, CAPZA1, RPS26, MTMR4,
MRPL36, UBE3B, TMX2, RPL23A, MED19, CDYL, PEX3, ING5, ADAT2, TRIP4, NDUFAF3, UTP11, RTF1, ZBTB14, MRPS33, GGCX, DCP1A, SLBP, RAD50, ERGIC2, BMS1, ZNF670, SFSWAP, MIS18BP1, DNAJC27,
TSC1, SCAND1, SCAF1, PSMB7, GFI1B, POLR2B, ZNF446, KDM4C, SNRPG, H2BC18, TBC1D19, MRPL44, JOSD2, GTF2H4, TSSK6, NDUFA13, ILF2, SCNM1, MRPS15, LYSMD1, HCCS, CCDC90B, USPL1, S100A6, HMGB1,
SF3B2, RUVBL1, ASAH2B, YIPF6, SMG8, POLR3B, ASCC3, VPS52, RPS18, PSMD3, PPP1R11, ETFDH, C4orf46, UBR7, TSPYL4, TM9SF4, RBMXL1, PRRT1, PPT2, KYAT3, GON7, GMCL1, DSE, COX16, NPRL2

Factor: XRCC4 (X-ray repair cross complementing 4)
